apraxia
Caenorhabditis elegans, Alliance of Genome Resources disease annotations

An agnosia that is a loss of the ability to map out physical actions in order to repeat them in functional activities.

Identifier: DOID:0060135
Synonyms: apraxia of phonation; apraxias; articulatory apraxia; Articulatory Dyspraxia; articulatory dyspraxias; CAS
Parent terms: is a agnosia; is a Psychomotor Disorders
Child terms with annotated genes: Wieacker-Wolff syndrome (2); ocular motor apraxia, Cogan type (1); ataxia-oculomotor apraxia 4 (1); speech-language disorder-1 (1)
Evidence codes: IEA electronic annotation

Associated genes (1):
- smg-9 (Nonsense-mediated mRNA decay factor SMG9): implicated via orthology, IEA based on SMG9 (Hsa)

Further genes annotated to more specific terms (5):
- C27B7.7 (Ig-like and fibronectin type-III domain-containing protein C27B7.7)
- vab-23 (C4H2-type domain-containing protein)
- fkh-7 (Fork-head domain-containing protein)
- F21D5.5 (uncharacterized protein)
- ZK930.2 (C4H2-type domain-containing protein)
